Organism: Homo sapiens
Source: Human Phenotype Ontology gene annotations

Genes with this phenotype in their diseases (2):
- LTBP4 (latent transforming growth factor beta binding protein 4): cutis laxa with severe pulmonary, gastrointestinal and urinary anomalies (OMIM:613177, 1/4)
- RPS26 (ribosomal protein S26): Diamond-Blackfan anemia 10 (OMIM:613309, 1/4)

Phenotype: Morgagni diaphragmatic hernia
An anterior retrosternal or parasternal hernia that can result in the herniation of liver or intestines into the chest cavity.
Identifier: HP:0025194
Synonyms: Morgagni hernia
Parent terms: is a Congenital diaphragmatic hernia
